5-(4-phenoxyphenyl)-1H-pyrazole
Homo sapiens, DSigDB

Evidence: PubChem bioassay activity

Targets (2):
- NR0B1 (nuclear receptor subfamily 0 group B member 1)
- RAB9A (RAB9A, member RAS oncogene family): Potency 3.1623 uM
